Organism: Saccharomyces cerevisiae S288C
Source: Saccharomyces Genome Database phenotype annotations

Genes whose perturbation gives this phenotype (6):
- FES1 (Hsp70 nucleotide exchange factor FES1): null, classical genetics, resistant to toxic levels of putrescine PMID:15855155
- SKY1 (serine/threonine protein kinase SKY1): null, classical genetics, resistant to toxic levels of putrescine PMID:15855155
- TPO1 (polyamine transporter TPO1): overexpression, classical genetics, magnesium-limited synthetic medium PMID:9920864
- PTK2 (protein kinase PTK2): unspecified, classical genetics, magnesium-limited synthetic medium PMID:9920864; null, classical genetics, resistant to toxic levels of putrescine PMID:15855155
- AGP2 (Agp2p): null, classical genetics, resistant to toxic levels of putrescine PMID:15855155
- BRP1 (Brp1p): null, classical genetics, resistant to toxic levels of putrescine PMID:15855155

Phenotype: resistance to chemicals: increased (putrescine)
Parent terms: is a resistance to chemicals: increased
